MAF (MAF bZIP transcription factor)
Homo sapiens, ChEA3, Enrichr query co-occurrence library

Content: the 300 genes that most often appear with the factor in gene lists submitted for enrichment analysis

Co-occurring genes (298):
MAFB, FOS, EGR1, JUN, SELENOP, BHLHE40, KLF4, DLEC1, ID2, FN1, PXDN, SGK1, IGFBP5, DUSP12, TGFBI, DUSP6, CXCL12, ZFP36L1, THBS1, NCOA3, CDKN1A, ABCA1, ETS1, TXNIP, LRIG1,
KLF6, NDRG1, DAB2, ZEB2, AURKB, RORA, VIM, CYP1B1, MEF2C, APOE, TIMP3, DDR2, HOOK2, NRP1, EPAS1, IGFBP3, TINAGL1, CITED2, PRDM1, ATF3, SULF2, RGS2, CCND2, IGF1, MARCKS,
IGFBP4, ITM2C, CXCL10, HMOX1, DDIT4, ADAMTS1, TCF7L2, AHNAK, PLPP3, TGFBR2, BCL6, ANXA1, ARL4C, NFIA, PXMP2, ID3, MYC, GJA1, CD36, COL1A1, FOSL2, KCTD12, PIK3R1, CCN2, VCAN,
SMIM29, PTP4A3, NR4A2, SOX9, CD44, TNS1, EMP1, SOX4, AKAP12, EGR2, DPYSL2, BTG2, CADM1, TGFBR3, SPARC, PRNP, MMP2, RHOB, SLC40A1, GAS7, CXCR4, TGM2, CCND1, FGFR1, SMAD3,
PLPPR3, TIMP2, GADD45B, BTG1, COL3A1, CCL2, DCN, JUNB, SOCS3, SERPINE2, GATD3, PMEPA1, GPNMB, RUNX1, DHRS3, MME, GAS6, VEGFA, CSF1R, CXXC1, NIBAN1, HHAT, COL5A1, FBN1, TNS3,
DUSP4, MYLK, IER3, LGALS3, GSN, SERPINE1, VCAM1, CDH11, LGMN, GAS1, CCN1, NELL2, NFIB, COL1A2, PLXDC2, SERPINF1, C3, PDGFRA, CLU, ENPP2, BASP1, ARID5B, IGFBP7, ZFP36L2, ZFP36,
COLEC12, CD74, PHLDA1, COL4A1, NR4A1, TGFB2, NR3C1, TNC, HPGD, ITGA6, CEBPB, ZFHX3, MRTFA, JAG1, IRF8, TSC22D3, CD9, CEBPD, SATB1, CTSS, ETS2, FLRT2, PDGFC, ANXA2, BMP2,
LGALS1, TRIB2, CELF2, GADD45A, SFRP1, ID1, CTSC, LPL, ADM, PRSS23, TRPS1, SERPINB8, CFH, CAV1, EBF1, TNFAIP3, PCDH7, CRISPLD2, ACKR3, MN1, IRS2, KLF2, ALCAM, EFNB2, C1D,
S1PR1, NR2F2, SLC2A3, IFITM3, GPX3, SMAD7, RND3, LOX, TPM1, KLF9, PROS1, CTDSP2, CTSB, LPAR1, FABP5P1, CSTB, LHFPL2, TOX4, THBD, FGFR2, NFIL3, ATP1B1, SEMA3C, WNT5A, DUSP5,
GLUL, GADD45G, AXL, ATXN1, MGLL, EGLN3, FOXO1, CEBPA, PLXNC1, FSTL1, ACTA2, LIFR, B2M, EFEMP1, S100A4, GBP2, SOCS2, MTSS1, SIRPA, ARRDC3, TRIB1, STAT1, TENT5A, PCDHB16, ADAM19,
GASK1B, LAPTM5, CD14, NREP, FOSB, IQGAP2, LEF1, MLF2, ABLIM1, IFIT3, CHST15, ZBTB16, AHR, LONP1, S100A6, IRF1, IRS1, OLFML3, GEM, SLC7A8, DPP4, SEMA6D, PBX1, PTGS2, COTL1,
PLAU, ALDH1A1, PDPK1, HTRA1, SLIT2, CRIM1, ENC1, SNAI2, BCL2, PRKCSH, C1QB, NUAK1, NFKBIA, THBS2, ITGB5, EPHA4, SORL1, ICAM1, PFKFB3, BCL2L11, NFATC2, NEDD9, EDNRB
